Organism: Homo sapiens
Source: Rat Genome Database disease ontology annotations
Evidence codes: EXP inferred from experiment

Genes annotated directly (3):
- AQP1 (aquaporin 1 (Colton blood group)): EXP from CTD PMID:22865611
- IFT122 (intraflagellar transport 122): EXP from CTD PMID:20493458
- UBIAD1 (UbiA prenyltransferase domain containing 1): EXP from CTD PMID:23533172

Disease: Cardiac Edema
Abnormal fluid retention by the body due to impaired cardiac function or heart failure. It is usually characterized by increase in venous and capillary pressure, and swollen legs when standing. It is different from the generalized edema caused by renal dysfunction (NEPHROTIC SYNDROME).
Identifier: DOID:9002860
Synonyms: Cardiac Edemas
Parent terms: is a congestive heart failure; is a Edema
